# PMC4220167-DataSheet2.XLSX-Table S17-MTX Knock Down

Organism: Homo sapiens
Source: Enrichr library Rummagene signatures
Set type: gene sets mined from supplementary tables of open-access papers
Resource: https://rummagene.com/

Labelled down (100):
- ABL1 (ABL proto-oncogene 1, non-receptor tyrosine kinase)
- ACTB (actin beta)
- ACTG1 (actin gamma 1)
- AKT1 (AKT serine/threonine kinase 1)
- ANXA2 (annexin A2)
- ANXA2P2 (annexin A2 pseudogene 2)
- ARRB1 (arrestin beta 1)
- ARRB2 (arrestin beta 2)
- BCL2 (BCL2 apoptosis regulator)
- BCL6 (BCL6 transcription repressor)
- BRCA1 (BRCA1 DNA repair associated)
- BTK (Bruton tyrosine kinase)
- C1QBP (complement C1q binding protein)
- CALR (calreticulin)
- CASP3 (caspase 3)
- CASP8 (caspase 8)
- CAV1 (caveolin 1)
- CBL (Cbl proto-oncogene)
- CCR10 (C-C motif chemokine receptor 10)
- CCR5 (C-C motif chemokine receptor 5)
- CD4 (CD4 molecule)
- CD44 (CD44 molecule (IN blood group))
- CD82 (CD82 molecule)
- CDC42 (cell division cycle 42)
- CDK2 (cyclin dependent kinase 2)
- CFTR (CF transmembrane conductance regulator)
- CHUK (component of inhibitor of nuclear factor kappa B kinase complex)
- CRK (CRK proto-oncogene, adaptor protein)
- DLG1 (discs large MAGUK scaffold protein 1)
- EEF1A1 (eukaryotic translation elongation factor 1 alpha 1)
- EEF1A1P5 (eukaryotic translation elongation factor 1 alpha 1 pseudogene 5)
- EGFR (epidermal growth factor receptor)
- EP300 (EP300 lysine acetyltransferase)
- ERBB2 (erb-b2 receptor tyrosine kinase 2)
- ESR1 (estrogen receptor 1)
- FGFR1 (fibroblast growth factor receptor 1)
- FHL2 (four and a half LIM domains 2)
- FLNA (filamin A)
- FN1 (fibronectin 1)
- FYN (FYN proto-oncogene, Src family tyrosine kinase)
- GNAI1 (G protein subunit alpha i1)
- GNAI2 (G protein subunit alpha i2)
- GNAI3 (G protein subunit alpha i3)
- GNAQ (G protein subunit alpha q)
- GRB2 (growth factor receptor bound protein 2)
- GSK3B (glycogen synthase kinase 3 beta)
- HDAC1 (histone deacetylase 1)
- HDAC2 (histone deacetylase 2)
- HSPA5 (heat shock protein family A (Hsp70) member 5)
- IKBKB (inhibitor of nuclear factor kappa B kinase subunit beta)
- IKBKE (inhibitor of nuclear factor kappa B kinase subunit epsilon)
- IKBKG (inhibitor of nuclear factor kappa B kinase regulatory subunit gamma)
- IRS1 (insulin receptor substrate 1)
- JAK1 (Janus kinase 1)
- JAK2 (Janus kinase 2)
- JUN (Jun proto-oncogene, AP-1 transcription factor subunit)
- KAT5 (lysine acetyltransferase 5)
- KIT (KIT proto-oncogene, receptor tyrosine kinase)
- KLRC4-KLRK1 (KLRC4-KLRK1 readthrough)
- KLRK1 (killer cell lectin like receptor K1)
- LCK (LCK proto-oncogene, Src family tyrosine kinase)
- LRP1 (LDL receptor related protein 1)
- LYN (LYN proto-oncogene, Src family tyrosine kinase)
- MC4R (melanocortin 4 receptor)
- NCK1 (NCK adaptor protein 1)
- NFKBIA (NFKB inhibitor alpha)
- NPM1 (nucleophosmin 1)
- NR3C1 (nuclear receptor subfamily 3 group C member 1)
- NT5C3A (5'-nucleotidase, cytosolic IIIA)
- PAK1 (p21 (RAC1) activated kinase 1)
- PCNA (proliferating cell nuclear antigen)
- PDIA3 (protein disulfide isomerase family A member 3)
- PLCG1 (phospholipase C gamma 1)
- PPP1CA (protein phosphatase 1 catalytic subunit alpha)
- PPP2R1A (protein phosphatase 2 scaffold subunit Aalpha)
- PTK2 (protein tyrosine kinase 2)
- RAC1 (Rac family small GTPase 1)
- RAF1 (Raf-1 proto-oncogene, serine/threonine kinase)
- RB1 (RB transcriptional corepressor 1)
- RHOA (ras homolog family member A)
- SHC1 (SHC adaptor protein 1)
- SMAD1 (SMAD family member 1)
- SMAD2 (SMAD family member 2)
- SMAD3 (SMAD family member 3)
- SMAD4 (SMAD family member 4)
- SMAD9 (SMAD family member 9)
- SP1 (Sp1 transcription factor)
- SRC (SRC proto-oncogene, non-receptor tyrosine kinase)
- STAT1 (signal transducer and activator of transcription 1)
- STAT3 (signal transducer and activator of transcription 3)
- SUMO1 (small ubiquitin like modifier 1)
- TLN1 (talin 1)
- TP53 (tumor protein p53)
- TRAF2 (TNF receptor associated factor 2)
- TRAF6 (TNF receptor associated factor 6)
- UBE2I (ubiquitin conjugating enzyme E2 I)
- VAV1 (vav guanine nucleotide exchange factor 1)
- VHL (von Hippel-Lindau tumor suppressor)
- WNT3A (Wnt family member 3A)
- ZAP70 (zeta chain of T cell receptor associated protein kinase 70)

Study: PMC4220167
